# negative regulation of non-canonical Wnt signaling pathway

Organism: Rattus norvegicus
Source: Gene Ontology annotations
Aspect: biological process
Evidence codes: IBA biological aspect of ancestor; IEA electronic annotation; ISO sequence orthology; ISS sequence or structural similarity

Any process that stops, prevents, or reduces the frequency, rate or extent of non-canonical Wnt signaling pathway.

Genes annotated directly (7):
- Sfrp4 (secreted frizzled-related protein 4): involved in, ISS; ISO
- Rnf213 (ring finger protein 213): involved in, IBA; ISO
- Znrf3 (zinc and ring finger 3): involved in, IEA; ISO
- Lrp6 (LDL receptor related protein 6): acts upstream of or within, ISO
- Ift80 (intraflagellar transport 80): acts upstream of or within, ISO
- Mir154 (microRNA 154): acts upstream of or within, ISO
- Sfrp5 (secreted frizzled-related protein 5): involved in, IEA; ISO

Identifier: GO:2000051
Synonyms: negative regulation of beta-catenin-independent Wnt receptor signaling pathway; negative regulation of non-canonical Wnt receptor signaling pathway; negative regulation of non-canonical Wnt receptor signalling pathway; negative regulation of non-canonical Wnt-activated signaling pathway
Parent terms: is a negative regulation of Wnt signaling pathway; is a regulation of non-canonical Wnt signaling pathway
Regulates: negatively regulates non-canonical Wnt signaling pathway
